Organism: Homo sapiens
Source: GenCC gene-disease validity submissions

Genes (1):
- STT3B (STT3 oligosaccharyltransferase complex catalytic subunit B): limited (autosomal recessive, Ambry Genetics); limited (unknown, Labcorp Genetics (formerly Invitae)) PMID:182205 PMID:611499; supportive (autosomal recessive, Orphanet) PMID:23842455; limited (autosomal recessive, PanelApp Australia) PMID:23842455; 1 more

Disease: STT3B-congenital disorder of glycosylation
Identifier: MONDO:0014271
